2022-09-04 00:00:00
Mus musculus, miEAA, miRTarBase mature

microRNAs (2):
- mmu-miR-301b-3p
- mmu-miR-541-5p
